Organism: Homo sapiens
Source: miEAA, miRWalk GO mature

microRNAs (17):
- hsa-miR-1-3p
- hsa-miR-146a-5p
- hsa-miR-149-5p
- hsa-miR-150-5p
- hsa-miR-155-5p
- hsa-miR-186-5p
- hsa-miR-18a-3p
- hsa-miR-193b-3p
- hsa-miR-222-3p
- hsa-miR-224-5p
- hsa-miR-26b-5p
- hsa-miR-30a-5p
- hsa-miR-30b-5p
- hsa-miR-30e-5p
- hsa-miR-484
- hsa-miR-615-3p
- hsa-miR-877-3p

microRNA set: GO0061351 neural precursor cell proliferation
